Organism: Drosophila melanogaster
Source: Alliance of Genome Resources disease annotations
Evidence codes: IEA electronic annotation

Associated genes (1):
- Myc (Myc): marker via orthology, IEA based on MYC (Hsa)

Disease: polycystic kidney disease 1
A autosomal dominant polycystic kidney disease that has material basis in autosomal dominant inheritance of mutation in the PKD1 gene on chromosome 16p13.3.
Identifier: DOID:0110858
Synonyms: adult polycystic kidney disease type 1; adult polycystic kidney disease, type I; APKD1; PKD1; polycystic kidney disease type 1; polycystic kidney type 1, autosomal dominant disease
Parent terms: is a autosomal dominant polycystic kidney disease
